Organism: Mus musculus
Source: MSigDB 2026.2.Mm, GO biological process

Members (18):
Prdx2, Duoxa2, Mfn2, Ctns, Nnt, Hdac6, Duoxa1, Pink1, Zfp13, Noxa1, Fyn, Nox4, Mpv17l, Mt3, Insr, Snca, Stat3, Sod2

Set: GOBP_REGULATION_OF_HYDROGEN_PEROXIDE_METABOLIC_PROCESS
regulation of hydrogen peroxide metabolic process
Exact source: GO:0010310
